FBXO44 (Homo sapiens): relations recorded in MSigDB transcription factor motif sets

FBXO44 has its expression controlled by JUN; MAFG; NFE2; NFE2L1; SF1; TCF3; TFDP1.